Acinetobacter guillouiae: curated Gene Ontology annotations
Source: UniProt-GOA
Evidence codes: ISS sequence or structural similarity

catechol 1,2-dioxygenase activity (molecular function, GO:0018576)
- catA (Catechol 1,2-dioxygenase): enables, ISS

ferric iron binding (molecular function, GO:0008199)
- catA: enables, ISS

catechol-containing compound catabolic process (biological process, GO:0019614)
- catA: involved in, ISS

cytoplasm (cellular component, GO:0005737)
- gyrB (DNA gyrase subunit B): located in, ISS
